BPESC1 (Homo sapiens): relations recorded in curated interaction databases

BPESC1 interacts with GRN (IntAct) [PMID 32814053]; HTT (IntAct) [PMID 32814053]; WFS1 (IntAct) [PMID 32814053].